Organism: Homo sapiens
Source: miEAA, GO Annotations indirect mature

microRNAs (111):
hsa-miR-103a-3p, hsa-miR-107, hsa-miR-1247-3p, hsa-miR-1265, hsa-miR-1273h-5p, hsa-miR-139-5p, hsa-miR-149-3p, hsa-miR-15a-5p, hsa-miR-15b-5p, hsa-miR-16-5p, hsa-miR-195-5p, hsa-miR-204-5p, hsa-miR-211-5p, hsa-miR-219a-1-3p, hsa-miR-219b-3p, hsa-miR-297, hsa-miR-302f, hsa-miR-30b-3p, hsa-miR-30c-1-3p, hsa-miR-30c-2-3p, hsa-miR-3122, hsa-miR-3171, hsa-miR-3174, hsa-miR-3190-5p, hsa-miR-3192-5p,
hsa-miR-340-3p, hsa-miR-3613-3p, hsa-miR-3657, hsa-miR-3667-3p, hsa-miR-3689a-3p, hsa-miR-3689b-3p, hsa-miR-3689c, hsa-miR-3689d, hsa-miR-377-5p, hsa-miR-383-3p, hsa-miR-3913-3p, hsa-miR-3913-5p, hsa-miR-3926, hsa-miR-424-5p, hsa-miR-4269, hsa-miR-4292, hsa-miR-4308, hsa-miR-4310, hsa-miR-4433b-5p, hsa-miR-450a-1-3p, hsa-miR-450b-5p, hsa-miR-4524a-5p, hsa-miR-4524b-5p, hsa-miR-4537, hsa-miR-455-3p,
hsa-miR-4646-3p, hsa-miR-4662a-5p, hsa-miR-4669, hsa-miR-4684-5p, hsa-miR-4712-3p, hsa-miR-4728-5p, hsa-miR-4746-3p, hsa-miR-4755-5p, hsa-miR-4780, hsa-miR-489-3p, hsa-miR-490-3p, hsa-miR-497-5p, hsa-miR-5006-3p, hsa-miR-503-5p, hsa-miR-5088-3p, hsa-miR-511-3p, hsa-miR-513b-5p, hsa-miR-518a-5p, hsa-miR-524-3p, hsa-miR-525-3p, hsa-miR-527, hsa-miR-548aw, hsa-miR-548c-3p, hsa-miR-548s, hsa-miR-5582-5p,
hsa-miR-567, hsa-miR-5692a, hsa-miR-571, hsa-miR-574-5p, hsa-miR-6086, hsa-miR-6134, hsa-miR-6165, hsa-miR-623, hsa-miR-646, hsa-miR-6499-3p, hsa-miR-6513-5p, hsa-miR-6516-5p, hsa-miR-6715b-5p, hsa-miR-6734-3p, hsa-miR-6771-3p, hsa-miR-6779-5p, hsa-miR-6780a-5p, hsa-miR-6780b-3p, hsa-miR-6785-5p, hsa-miR-6788-5p, hsa-miR-6791-5p, hsa-miR-6799-5p, hsa-miR-6827-3p, hsa-miR-6838-5p, hsa-miR-6849-3p,
hsa-miR-6851-5p, hsa-miR-6867-5p, hsa-miR-6868-3p, hsa-miR-6880-5p, hsa-miR-6883-5p, hsa-miR-7106-5p, hsa-miR-7157-5p, hsa-miR-7847-3p, hsa-miR-7851-3p, hsa-miR-7977, hsa-miR-887-5p

microRNA set: glucagon receptor activity (GO:0004967)
